Disease: Cone rod dystrophy-short stature syndrome
Species: Homo sapiens
Database: Orphanet rare diseases and associated genes
Identifier: ORPHA:653709
Parent terms: is a Rare disorder with progressive generalized retinal disorder as a major feature

Associated genes (1):
- CFAP410 (cilia and flagella associated protein 410): disease-causing germline mutation(s), PMID:27548899
